Memory
Homo sapiens, Enrichr library PhenGenI Association 2021

Set type: genes mapped to variants associated with a trait
Resource: https://www.ncbi.nlm.nih.gov/gap/phegeni

Genes (95):
IMPDH1P4 FLJ31662 LOC101928263 FAM32BP AEBP2 PMEPA1 RIN2 DGKB VPS26B PRR16 CCDC54 CECR3 TTN BHLHE22 TBC1D1 NECTIN2 CHD6 NBAS ATP5MC2P2 NR4A2 LINC01108 MIR124-2 SERF1AP1 B3GAT1 APOC1
OR52Z1 RPL7AP56 MRPS36P3 PCDH20 MALRD1 TMEM97P2 KLHL1 LOC101927967 ZNF236 ATP5PBP4 ATP8B4 RPL23AP28 SEMA5A C16orf82 SLC39A14 CFAP95 GLB1L2 RPL23AP29 HSPE1P16 MIR5579 GPC6 PAX3 RAC1P8 ARL2BPP1 LRATD1
RPS10P12 PCDH11X MAD2L1 LRMDA MIR302F RPL23AP44 BAIAP2 AJAP1 IFTAP PSD3 BBX OR51A1P GPC6-AS1 ELOVL6 MIR4417 RPL26P5 RNU6-1 ROBO2 LRRTM4 UBE2WP1 MAMDC2 TERF1P3 PHB1P14 PTMAP5 LETR1
RNA5SP171 MIR4458 BLZF1 DSC3 PARP8 RPL18P1 DMD CDK5P1 PDE5A GFRA2 RPL6P17 CCDC141 GYG1P2 PPP1R2C ASCC3 MTND5P30 CSRNP1 PTGER3 PIAS1 ARL6IP1P3
